# High-pitched cry

Organism: Homo sapiens
Source: Human Phenotype Ontology gene annotations

A type of crying in an abnormally high-pitched voice.

Genes with this phenotype in their diseases (7):
- ABAT (4-aminobutyrate aminotransferase): Gamma-aminobutyric acid transaminase deficiency (ORPHA:2066, frequent); GABA aminotransaminase deficiency (OMIM:613163, 2/2)
- MECP2 (methyl-CpG binding protein 2): Rett syndrome (ORPHA:778, very frequent)
- FIG4 (FIG4 phosphoinositide 5-phosphatase): Yunis-Varon syndrome (OMIM:216340, 1/2)
- PNPO (pyridoxamine 5'-phosphate oxidase): Pyridoxamine-5-phosphate deficiency-developmental and epileptic encephalopathy (ORPHA:79096, frequent)
- ATP5F1A (ATP synthase F1 subunit alpha): mitochondrial complex V (ATP synthase) deficiency, nuclear type 4B (OMIM:615228, 2/2)
- ATP1A3 (ATPase Na+/K+ transporting subunit alpha 3): developmental and epileptic encephalopathy 99 (OMIM:619606, 1/16)
- ALPL (alkaline phosphatase, biomineralization associated): infantile hypophosphatasia (OMIM:241500)

Identifier: HP:0025430
Parent terms: is a Abnormal cry
